Microcolon
Homo sapiens, DisGeNET, all sources

UMLS: C0266200
Class: Congenital Abnormality

Score 0.1 to 0.3 (8):
ACTG2 GUCY2C LMNA MYH11 MYLK SOX10 ZMPSTE24 LMOD1

Score below 0.1, mostly text-mined (3):
- ACTB (actin beta)
- ACE (angiotensin I converting enzyme)
- REN (renin)
